Phenotype: chemical compound accumulation: decreased (D-arabinitol)
Species: Candida albicans SC5314
Database: Candida Genome Database phenotype annotations
Parent terms: is a chemical compound accumulation: decreased

Genes whose perturbation gives this phenotype (1):
- HOG1 (mitogen-activated protein kinase): null, homozygous diploid, classical genetics PMID:16151209
